Organism: Homo sapiens
Source: Harmonizome dataset Pathway Commons Protein-Protein Interactions
Set type: interacting protein
Association: protein-protein associations from low-throughput or high-throughput protein-protein interaction data
Measurement: association by data aggregation

Genes (42):
ACAN BCAN BDNF CCL13 CCL2 CCL7 CCL8 CDH1 COL15A1 COL18A1 COL9A1 COL9A2 COL9A3 CTNNA1 CTNNB1 CTNND1 CTRB1 DCN HAPLN1 HBEGF HSPG2 IGFBP3 JUP KLKB1 LAMA3
LAMB3 LAMC2 LPA MMP1 MMP13 MMP7 MMP9 NID1 PLG PRSS1 SERPINE1 SPOCK1 SPOCK3 SPP1 TIMP1 TIMP3 TNFSF11

Gene set: MMP3
matrix metallopeptidase 3. Proteins of the matrix metalloproteinase (MMP) family are involved in the breakdown of extracellular matrix in normal physiological processes, such as embryonic development, reproduction, and tissue remodeling, as well as in disease processes, such as arthritis and metastasis. Most MMP's are secreted as inactive proproteins which are activated when cleaved by extracellular proteinases. This gene encodes an enzyme which degrades fibronectin, laminin, collagens III, IV, IX, and X, and cartilage proteoglycans. The enzyme is thought to be involved in wound repair, progression of atherosclerosis, and tumor initiation. The gene is part of a cluster of MMP genes which localize to chromosome 11q22.3. [provided by RefSeq, Jul 2008] (NCBI Entrez Gene Database, 4314)
Link: http://www.ncbi.nlm.nih.gov/gene/4314
